# RAB8B

Organism: Homo sapiens
Source: miEAA, NPInter mature

microRNAs (67):
- hsa-miR-1-3p
- hsa-miR-105-3p
- hsa-miR-1243
- hsa-miR-1245a
- hsa-miR-125b-2-3p
- hsa-miR-1271-5p
- hsa-miR-1283
- hsa-miR-1299
- hsa-miR-135a-3p
- hsa-miR-141-3p
- hsa-miR-199a-3p
- hsa-miR-199b-3p
- hsa-miR-205-3p
- hsa-miR-206
- hsa-miR-21-3p
- hsa-miR-2116-3p
- hsa-miR-216b-5p
- hsa-miR-23a-3p
- hsa-miR-23b-3p
- hsa-miR-25-3p
- hsa-miR-26b-3p
- hsa-miR-28-3p
- hsa-miR-29a-3p
- hsa-miR-29b-2-5p
- hsa-miR-30a-3p
- hsa-miR-30d-3p
- hsa-miR-30e-3p
- hsa-miR-3121-3p
- hsa-miR-3123
- hsa-miR-3124-5p
- hsa-miR-3143
- hsa-miR-3182
- hsa-miR-32-3p
- hsa-miR-3201
- hsa-miR-335-3p
- hsa-miR-338-3p
- hsa-miR-363-3p
- hsa-miR-367-3p
- hsa-miR-369-3p
- hsa-miR-410-3p
- hsa-miR-4251
- hsa-miR-4257
- hsa-miR-4270
- hsa-miR-4272
- hsa-miR-4282
- hsa-miR-497-3p
- hsa-miR-500a-3p
- hsa-miR-515-3p
- hsa-miR-520f-3p
- hsa-miR-544a
- hsa-miR-545-3p
- hsa-miR-548l
- hsa-miR-548n
- hsa-miR-548x-3p
- hsa-miR-590-3p
- hsa-miR-610
- hsa-miR-613
- hsa-miR-675-3p
- hsa-miR-708-3p
- hsa-miR-759
- hsa-miR-770-5p
- hsa-miR-875-3p
- hsa-miR-92a-1-5p
- hsa-miR-92b-3p
- hsa-miR-93-3p
- hsa-miR-942-5p
- hsa-miR-96-3p
